tRNA dihydrouridine synthesis (GO:0002943)
Homo sapiens, miEAA, GO Annotations indirect mature

microRNAs (35):
hsa-miR-363-3p, hsa-miR-4701-3p, hsa-miR-6752-5p, hsa-miR-4710, hsa-miR-6755-5p, hsa-miR-1262, hsa-miR-4278, hsa-miR-4711-3p, hsa-miR-367-3p, hsa-miR-193b-3p, hsa-miR-4716-3p, hsa-miR-6842-5p, hsa-miR-6805-5p, hsa-miR-6804-5p, hsa-miR-6830-3p, hsa-miR-25-3p, hsa-miR-92b-3p, hsa-miR-7110-5p, hsa-miR-421, hsa-miR-6736-5p, hsa-miR-6732-5p, hsa-miR-137-3p, hsa-miR-32-5p, hsa-miR-186-5p, hsa-miR-24-3p,
hsa-miR-6747-5p, hsa-miR-92a-3p, hsa-miR-6794-5p, hsa-miR-6858-3p, hsa-miR-124-3p, hsa-miR-324-3p, hsa-miR-7-5p, hsa-miR-3194-5p, hsa-miR-511-5p, hsa-miR-6748-5p
